BMP binding
Xenopus laevis, Gene Ontology annotations

Binding to a member of the bone morphogenetic protein (BMP) family.

Identifier: GO:0036122
Synonyms: bone morphogenetic protein binding
Parent terms: is a cytokine binding
Aspect: molecular function
Evidence codes: IDA direct assay; IEA electronic annotation; IPI physical interaction

Genes annotated directly (3):
- bmpr2.S (bone morphogenetic protein receptor type II S homeolog): enables, IEA
- grem1.L (gremlin 1, DAN family BMP antagonist L homeolog): enables, IDA PMID:9660951
- cer1.S (cerberus 1, DAN family BMP antagonist S homeolog): enables, IPI with gdf10.L PMID:12885561
